Organism: Homo sapiens
Source: Rat Genome Database disease ontology annotations
Further genes annotated only to more specific terms: 3735
Evidence codes: EXP inferred from experiment; IDA direct assay

Genes annotated directly (4):
- BRCA2 (BRCA2 DNA repair associated): EXP from CTD PMID:24880342
- CHEK2 (checkpoint kinase 2): EXP from CTD PMID:24880342
- STRAP (serine/threonine kinase receptor associated protein): IDA PMID:16778189
- TP63 (tumor protein p63): EXP from CTD PMID:23271742

Disease: squamous cell neoplasm
A cell type benign neoplasm composed_of epithelial cells located in the ectodermal or endodermal cells linking body cavities.
Identifier: DOID:3168
Synonyms: epidermoid cell tumor; squamous cell neoplasms; squamous cell tumor
Parent terms: is a cell type benign neoplasm; is a Glandular and Epithelial Neoplasms
Child terms with annotated genes: acanthoma (3); squamous cell carcinoma (3703); papilloma (77); papillary carcinoma (10)
